DIPHENIDOL
Homo sapiens, DGIdb

Targets (7):
- TAS2R13 (taste 2 receptor member 13): agonist; GuideToPharmacology
- CHRM3 (cholinergic receptor muscarinic 3): TEND, TdgClinicalTrial
- CHRM1 (cholinergic receptor muscarinic 1): TEND, TdgClinicalTrial
- TAS2R20 (taste 2 receptor member 20): agonist; GuideToPharmacology
- CYP2D6 (cytochrome P450 family 2 subfamily D member 6 (gene/pseudogene)): DTC
- CHRM4 (cholinergic receptor muscarinic 4): TTD
- CHRM2 (cholinergic receptor muscarinic 2): TEND, TdgClinicalTrial
